# GOMF_P_TYPE_SODIUM_TRANSPORTER_ACTIVITY

Organism: Mus musculus
Source: MSigDB 2026.2.Mm, GO molecular function

P-type sodium transporter activity

Members (9):
- Atp12a (ATPase, H+/K+ transporting, nongastric, alpha polypeptide)
- Atp1a1 (ATPase, Na+/K+ transporting, alpha 1 polypeptide)
- Atp1a2 (ATPase, Na+/K+ transporting, alpha 2 polypeptide)
- Atp1a3 (ATPase, Na+/K+ transporting, alpha 3 polypeptide)
- Atp1a4 (ATPase, Na+/K+ transporting, alpha 4 polypeptide)
- Atp1b1 (ATPase, Na+/K+ transporting, beta 1 polypeptide)
- Atp1b2 (ATPase, Na+/K+ transporting, beta 2 polypeptide)
- Atp1b3 (ATPase, Na+/K+ transporting, beta 3 polypeptide)
- Cpox (coproporphyrinogen oxidase)

Exact source: GO:0008554
